Kinase: PIK3CG (phosphatidylinositol-4,5-bisphosphate 3-kinase catalytic subunit gamma)
Species: Homo sapiens
Database: KEA3, mentha library
Content: binding partners from mentha

Interacting proteins (21):
SET ZNF282 LYN KRAS USP45 PRMT7 NRAS UTRN ERAS BCR PIK3CD HRAS PRKAA2 PIK3CG GABARAPL1 KIT BECN1 CD37 EPHA8 PIK3R5 SYK
